Relations of Homo sapiens NPVF in curated interaction databases, through Pathway Commons

NPVF interacts with ABL1 (IntAct) [PMID 17474147]; ACTA2 (BioGRID) [PMID 33961781]; FYN (IntAct) [PMID 17474147]; NCK1 (IntAct) [PMID 17474147]; SGTA (IntAct/BioGRID) [PMID 32296183]; UBQLN2 (IntAct/BioGRID) [PMID 32296183].